Organism: Drosophila melanogaster
Source: Alliance of Genome Resources disease annotations
Evidence codes: IEA electronic annotation

Associated genes (9):
- AIF (Apoptosis inducing factor): marker via orthology, IEA based on AIFM1 (Hsa)
- Ant2 (Adenine nucleotide translocase 2): implicated via orthology, IEA based on SLC25A4 (Hsa)
- Octbeta1R (Octopamine beta1 receptor): implicated via orthology, IEA based on ADRB3 (Hsa)
- Octbeta2R (Octopamine beta2 receptor): implicated via orthology, IEA based on ADRB3 (Hsa)
- Octbeta3R (Octopamine beta3 receptor): implicated via orthology, IEA based on ADRB3 (Hsa)
- sesB (stress-sensitive B): implicated via orthology, IEA based on SLC25A4 (Hsa)
- trp (transient receptor potential): marker via orthology, IEA based on TRPC5 (Hsa)
- Trpgamma (Transient receptor potential cation channel gamma): marker via orthology, IEA based on TRPC5 (Hsa)
- trpl (transient receptor potential-like): marker via orthology, IEA based on TRPC5 (Hsa)

Disease: dilated cardiomyopathy 1H
A dilated cardiomyopathy that has material basis in variation in the chromosome region 2q14-q22.
Identifier: DOID:0110429
Synonyms: CMD1H; dilated cardiomyopathy with conduction defect
Parent terms: is a monogenic disease; is a dilated cardiomyopathy
